GO term: diaminopimelate decarboxylase activity
Species: Arabidopsis thaliana
Database: Gene Ontology annotations
Description: Catalysis of the reaction: meso-2,6-diaminopimelate + H+ = L-lysine + CO2.
Identifier: GO:0008836
Parent terms: is a carboxy-lyase activity
Aspect: molecular function
Evidence codes: IBA biological aspect of ancestor; IEA electronic annotation

Genes annotated directly (2):
- AT3G14390 (Pyridoxal-dependent decarboxylase family protein): enables, IEA; IBA
- AT5G11880 (Pyridoxal-dependent decarboxylase family protein): enables, IEA; IBA
